microRNA: mmu-miR-12196-5p
Species: Mus musculus
Database: DIANA-TarBase v9

Targets supported by HITS-CLIP (6):
- Dars1 (aspartyl-tRNA synthetase 1)
- Mapk9 (mitogen-activated protein kinase 9)
- Peg3 (paternally expressed 3)
- Psmc5 (protease (prosome, macropain) 26S subunit, ATPase 5)
- Stk39 (serine/threonine kinase 39)
- Zeb1 (zinc finger E-box binding homeobox 1)
